face morphogenesis (GO:0060325)
Mus musculus, miEAA, GO Annotations indirect mature

microRNAs (89):
mmu-miR-149-5p, mmu-let-7e-5p, mmu-miR-344e-3p, mmu-miR-466f-3p, mmu-miR-466e-5p, mmu-miR-129-5p, mmu-miR-466i-5p, mmu-miR-297b-3p, mmu-miR-24-3p, mmu-miR-23a-3p, mmu-miR-297a-5p, mmu-miR-344d-3p, mmu-miR-183-5p, mmu-miR-199a-5p, mmu-miR-29a-3p, mmu-miR-155-5p, mmu-miR-182-5p, mmu-miR-467g, mmu-miR-323-3p, mmu-miR-410-3p, mmu-miR-758-3p, mmu-miR-29b-3p, mmu-miR-141-3p, mmu-miR-1198-5p, mmu-miR-1192,
mmu-miR-466l-5p, mmu-miR-362-5p, mmu-miR-466d-3p, mmu-miR-466p-5p, mmu-miR-3059-5p, mmu-miR-684, mmu-miR-130b-3p, mmu-miR-210-3p, mmu-miR-541-5p, mmu-miR-29b-2-5p, mmu-miR-185-5p, mmu-miR-340-5p, mmu-miR-124-3p, mmu-miR-466e-3p, mmu-miR-883b-5p, mmu-miR-741-3p, mmu-miR-181b-5p, mmu-miR-882, mmu-miR-297c-5p, mmu-miR-703, mmu-miR-335-3p, mmu-miR-200c-3p, mmu-miR-145a-5p, mmu-miR-181a-5p, mmu-miR-692,
mmu-miR-17-5p, mmu-miR-19a-3p, mmu-miR-219a-5p, mmu-miR-200a-3p, mmu-miR-466k, mmu-miR-31-5p, mmu-miR-466d-5p, mmu-miR-1187, mmu-miR-449a-5p, mmu-miR-495-3p, mmu-miR-450b-5p, mmu-miR-26b-5p, mmu-miR-30e-5p, mmu-miR-425-5p, mmu-let-7b-5p, mmu-miR-2136, mmu-miR-3964, mmu-miR-466a-5p, mmu-miR-7b-5p, mmu-miR-20a-5p, mmu-miR-301b-3p, mmu-miR-590-3p, mmu-miR-23b-3p, mmu-miR-466n-3p, mmu-miR-3473a,
mmu-miR-132-3p, mmu-miR-511-3p, mmu-miR-297b-5p, mmu-miR-15a-5p, mmu-miR-26a-5p, mmu-miR-195a-5p, mmu-miR-223-3p, mmu-miR-669m-3p, mmu-miR-9-5p, mmu-miR-466a-3p, mmu-miR-3113-5p, mmu-miR-695, mmu-miR-186-5p, mmu-miR-34b-5p
